Organism: Mus musculus (genes given as human orthologs)
Source: Harmonizome dataset MGI Mouse Phenotype Associations 2023
Set type: phenotype
Association: gene-phenotype associations from phenotyping studies of knockout mice
Measurement: association by various assays depending on phenotype

Genes (16):
IREB2, HFE, SPTA1, TFRC, TFR2, EXOC6, HJV, EPB41, TRIB1, KCNE2, LTF, TMPRSS6, IL10, HAMP, SLC40A1, ANK1

Set: decreased spleen iron level
reduction in the amount of iron present in the spleen tissue (Mammalian Phenotype Ontology, MP_0008808)
